Organism: Homo sapiens
Source: Comparative Toxicogenomics Database

Marker or mechanism genes (90):
- ANK2 (ankyrin 2): PMID 28191889
- FOXP1 (forkhead box P1): PMID 28191889
- CTNNB1 (catenin beta 1): PMID 28191889
- CASK (calcium/calmodulin dependent serine protein kinase): PMID 28191889
- STXBP1 (syntaxin binding protein 1): PMID 28191889, 29942082
- MECP2 (methyl-CpG binding protein 2): PMID 28191889, 29942082
- GRIN2B (glutamate ionotropic receptor NMDA type subunit 2B): PMID 28191889, 29942082
- SMC1A (structural maintenance of chromosomes 1A): PMID 29942082
- ITPR1 (inositol 1,4,5-trisphosphate receptor type 1): PMID 28191889
- ASXL3 (ASXL transcriptional regulator 3): PMID 28191889, 29942082
- SYNGAP1 (synaptic Ras GTPase activating protein 1): PMID 28191889, 29942082
- CDKL5 (cyclin dependent kinase like 5): PMID 29942082
- ALG13 (ALG13 UDP-N-acetylglucosaminyltransferase subunit): PMID 29942082
- SPAST (spastin): PMID 28191889
- HIVEP3 (HIVEP zinc finger 3): PMID 28191889
- KMT2C (lysine methyltransferase 2C): PMID 28191889
- RIMS1 (regulating synaptic membrane exocytosis 1): PMID 28191889
- NEXMIF (neurite extension and migration factor): PMID 29942082
- ASH1L (ASH1 like histone lysine methyltransferase): PMID 28191889
- CHD2 (chromodomain helicase DNA binding protein 2): PMID 29942082
- DSCAM (DS cell adhesion molecule): PMID 28191889
- TCF7L2 (transcription factor 7 like 2): PMID 28191889
- KCNQ2 (potassium voltage-gated channel subfamily Q member 2): PMID 29942082
- DLG4 (discs large MAGUK scaffold protein 4): PMID 28191889
- GABRB3 (gamma-aminobutyric acid type A receptor subunit beta3): PMID 29942082
- SMC3 (structural maintenance of chromosomes 3): PMID 28191889
- CDC42BPB (CDC42 binding protein kinase beta): PMID 28191889
- TNRC6B (trinucleotide repeat containing adaptor 6B): PMID 28191889
- EEF1A2 (eukaryotic translation elongation factor 1 alpha 2): PMID 29942082
- SCN2A (sodium voltage-gated channel alpha subunit 2): PMID 28191889, 29942082
- NCKAP1 (NCK associated protein 1): PMID 28191889
- POGZ (pogo transposable element derived with ZNF domain): PMID 28191889
- ADCY5 (adenylate cyclase 5): PMID 28191889
- DLGAP1 (DLG associated protein 1): PMID 28191889
- LMX1B (LIM homeobox transcription factor 1 beta): PMID 20199424
- PURA (purine rich element binding protein A): PMID 29942082
- WAC (WW domain containing adaptor with coiled-coil): PMID 28191889
- WDR45 (WD repeat domain 45): PMID 28191889, 29942082
- GIGYF2 (GRB10 interacting GYF protein 2): PMID 28191889
- CERT1 (ceramide transporter 1): PMID 28191889, 29942082
- DNM1 (dynamin 1): PMID 29942082
- SETD5 (SET domain containing 5): PMID 28191889
- MYT1L (myelin transcription factor 1 like): PMID 28191889
- SETD2 (SET domain containing 2, histone lysine methyltransferase): PMID 28191889
- CUL3 (cullin 3): PMID 28191889
- SRCAP (Snf2 related CREBBP activator protein): PMID 28191889
- SETBP1 (SET binding protein 1): PMID 28191889
- PARD3B (par-3 family cell polarity regulator beta): PMID 28191889
- ILF2 (interleukin enhancer binding factor 2): PMID 28191889
- GABRB2 (gamma-aminobutyric acid type A receptor subunit beta2): PMID 29942082
- HNRNPU (heterogeneous nuclear ribonucleoprotein U): PMID 29942082
- DYRK1A (dual specificity tyrosine phosphorylation regulated kinase 1A): PMID 28191889, 29942082
- TRIP12 (thyroid hormone receptor interactor 12): PMID 28191889
- CACNA2D3 (calcium voltage-gated channel auxiliary subunit alpha2delta 3): PMID 28191889
- TANC2 (tetratricopeptide repeat, ankyrin repeat and coiled-coil containing 2): PMID 28191889
- PHF2 (PHD finger protein 2): PMID 28191889
- ARID1B (AT-rich interaction domain 1B): PMID 28191889, 29942082
- PAX5 (paired box 5): PMID 28191889
- GNAO1 (G protein subunit alpha o1): PMID 29942082
- PTK7 (protein tyrosine kinase 7 (inactive)): PMID 28191889
- PLXNB1 (plexin B1): PMID 28191889
- WDFY3 (WD repeat and FYVE domain containing 3): PMID 28191889
- MED13L (mediator complex subunit 13L): PMID 28191889
- IQSEC2 (IQ motif and Sec7 domain ArfGEF 2): PMID 29942082
- ADNP (activity dependent neuroprotector homeobox): PMID 28191889
- ANKRD11 (ankyrin repeat domain 11): PMID 28191889, 29942082
- DDX3X (DEAD-box helicase 3 X-linked): PMID 28191889, 29942082
- KMT5B (lysine methyltransferase 5B): PMID 28191889
- SRGAP3 (SLIT-ROBO Rho GTPase activating protein 3): PMID 28191889
- TBL1XR1 (TBL1X/Y related 1): PMID 28191889
- TBR1 (T-box brain transcription factor 1): PMID 28191889
- TCF4 (transcription factor 4): PMID 28191889
- KMT2E (lysine methyltransferase 2E (inactive)): PMID 28191889
- KCNH1 (potassium voltage-gated channel subfamily H member 1): PMID 29942082
- PPP2R5D (protein phosphatase 2 regulatory subunit B'delta): PMID 28191889
- KATNAL2 (katanin catalytic subunit A1 like 2): PMID 28191889
- ZNF292 (zinc finger protein 292): PMID 28191889
- SCN1A (sodium voltage-gated channel alpha subunit 1): PMID 29942082
- PTEN (phosphatase and tensin homolog): PMID 28191889
- SLC6A1 (solute carrier family 6 member 1): PMID 28191889, 29942082
- SCN8A (sodium voltage-gated channel alpha subunit 8): PMID 29942082
- PPM1D (protein phosphatase, Mg2+/Mn2+ dependent 1D): PMID 28191889
- FOXG1 (forkhead box G1): PMID 29942082
- PTPN11 (protein tyrosine phosphatase non-receptor type 11): PMID 28191889
- DOCK8 (dedicator of cytokinesis 8): PMID 28191889
- ZC3H4 (zinc finger CCCH-type containing 4): PMID 28191889
- MEF2C (myocyte enhancer factor 2C): PMID 29942082
- TRIO (trio Rho guanine nucleotide exchange factor): PMID 28191889
- KMT2A (lysine methyltransferase 2A): PMID 28191889
- SNAP25 (synaptosome associated protein 25): PMID 29942082

Therapeutic target genes (1):
- IGF1 (insulin like growth factor 1): PMID 34632857

Disease: Neurodevelopmental Disorders
Identifier: MESH:D065886
